Organism: Homo sapiens
Source: Harmonizome dataset Roadmap Epigenomics Histone Modification Site Profiles
Set type: histone modification site profile
Association: gene-histone modification site profile associations by modification of histone near gene in cell or tissue
Measurement: histone DNA-binding by ChIP-seq

Genes (2163):
AADAT AAMDC AAR2 AARD ABAT ABCA11P ABCA17P ABCA3 ABCA5 ABCA6 ABCB4 ABCB7 ABCC6P1 ABCD1 ABCD2 ABCD3 ABCG2 ABHD12 ABHD12B ABHD17B ABHD18 ABI3 ABITRAM ABLIM1 ABLIM2
ABRACL ABT1 ABTB1 ABTB2 ACAD8 ACADL ACADSB ACAN ACCS ACO1 ACOT12 ACOT13 ACOT4 ACOT8 ACP1 ACP6 ACRBP ACSF3 ACSL1 ACSL6 ACSM3 ACSS1 ACTL6A ACTN2 ACTN3
ACTR3C ACTR5 ACTR6 ACVR1C ACVR2A ACYP2 ADA ADAM11 ADAM17 ADAM22 ADAM23 ADAM32 ADAM5 ADAMTS10 ADAMTS16 ADAMTS17 ADAMTS19 ADAMTS20 ADAMTS3 ADAMTSL3 ADAP1 ADAP2 ADAT1 ADAT2 ADCK1
ADCY1 ADCY2 ADGB ADGRA1 ADGRD1 ADGRD2 ADGRG2 ADGRG6 ADGRV1 ADIPOR1 ADNP ADORA2A-AS1 ADPGK ADPRH ADPRM ADSS1 AFDN AFDN-DT AFF1 AFF2 AFG1L AFG3L1P AFMID AFTPH AGA
AGBL2 AGBL3 AGBL4 AGL AGMO AGO4 AGPAT5 AGT AGTPBP1 AGTR1 AHCYL2 AHI1 AHSA1 AIF1L AIFM3 AIG1 AIMP1 AIMP2 AIRE AJM1 AK7 AK8 AKAP5 AKAP7 AKR1B10
AKR1C1 AKR1E2 AKR7A2 AKR7A3 AKR7L AKTIP ALDH1A2 ALDH1A3 ALDH1B1 ALDH1L1 ALDH3A1 ALDH4A1 ALDH5A1 ALG10B ALG11 ALG13 ALG14 ALG5 ALG6 ALK ALKAL1 ALKBH1 ALKBH3 ALOX12 ALOX5
AMDHD1 AMIGO1 AMIGO2 AMN1 AMOT AMOTL1 AMPH AMZ2 AMZ2P1 ANAPC1 ANAPC15 ANAPC16 ANG ANK3 ANKEF1 ANKK1 ANKLE2 ANKMY2 ANKRA2 ANKRD11 ANKRD18B ANKRD20A5P ANKRD26 ANKRD28 ANKRD31
ANKRD35 ANKRD36 ANKRD36B ANKRD36BP2 ANKRD42 ANKRD44 ANKRD45 ANKRD49 ANKRD53 ANKRD6 ANKRD63 ANKS1A ANKS1B ANO10 ANO4 ANO5 ANXA7 AOC2 AOPEP AP1AR AP1S2 AP2A2 AP3B2 AP3S1 AP4B1
AP5M1 APCDD1L APH1B APIP APLF APMAP APOBEC3B APOBEC3F APOBEC3G APOL1 APOL6 APOO APOOL APTX AQP11 AQP5 ARAP2 ARB2A ARC AREG AREL1 ARFGEF1 ARFGEF2 ARFGEF3 ARG2
ARHGAP1 ARHGAP11B ARHGAP40 ARHGAP42 ARHGAP44 ARHGAP5 ARHGDIG ARHGEF1 ARHGEF10L ARHGEF37 ARHGEF9 ARID4B ARIH2OS ARL17A ARL3 ARL6IP6 ARMC10 ARMC12 ARMC3 ARMH1 ARMH4 ARNT2 ARSI ARSK AS3MT
ASAH2B ASB3 ASB7 ASB8 ASCC2 ASF1A ASH1L ASH2L ASPHD1 ASPHD2 ASPNAT ASTN2 ATAD2B ATAD3A ATCAY ATG10 ATG12 ATG2B ATG3 ATG4B ATG4C ATL2 ATM ATOH1 ATOH7
ATP11A ATP1B2 ATP5PB ATP6AP2 ATP6V0A2 ATP6V1C2 ATP6V1D ATP8A2 ATP8B1 ATP8B5P ATP9A ATP9B ATPAF1 ATRNL1 AUNIP AURKA AURKC AUTS2 AVEN AXDND1 B3GALNT1 B3GALT2 B3GALT5-AS1 B3GALT6 B3GLCT
B3GNT3 B4GALNT2 B4GALNT3 BAALC BAALC-AS2 BABAM2 BACE2 BANK1 BATF3 BAZ2A BBIP1 BBS12 BBS4 BBS5 BBS9 BCAS3 BCCIP BCDIN3D BCKDHB BCL11A BCO1 BCO2 BDNF BEND5 BEX2
BFAR BGN BHMT BHMT2 BICDL1 BICRAL BIK BLM BLOC1S5 BLOC1S5-TXNDC5 BLVRA BMAL1 BMF BMI1 BMP3 BMPR1B BMS1 BOC BOLA3 BOLA3-DT BOLL BOP1 BORA BPHL BRCC3
BRD1 BRINP2 BRIX1 BRME1 BRMS1L BST1 BTBD6 BTBD8 BTBD9 BTC BTD BTF3L4 BTN1A1 BTN3A1 BTRC BUB1B BUD13 BZW2 C10orf53 C11ORF48 C11orf52 C11orf65 C12orf42 C12orf56 C14orf39
C16orf46 C18ORF21 C18orf54 C19orf44 C1orf220 C1orf50 C1orf53 C1orf74 C1orf87 C1QTNF12 C1QTNF2 C22orf23 C2CD4C C2orf42 C3orf52 C3orf62 C3orf70 C3orf80 C4orf33 C4orf36 C4orf51 C5orf22 C5orf52 C5orf63 C7orf57
C8orf48 C9orf40 C9orf72 C9orf85 CA11 CA13 CA2 CA3 CA5B CA8 CABCOCO1 CABIN1 CABLES2 CABP1 CABYR CACFD1 CACHD1 CACNA1A CACNA1C CACNA1D CACNA2D2 CACNB2 CADPS2 CALB1 CALHM1
CALR3 CAMK1D CAMK2B CAMK4 CAMKMT CAMKV CAMSAP3 CAMTA1 CAPN7 CARINH CARMIL1 CARMN CASD1 CASK CASP10 CAST CATSPERE CATSPERT CBLN1 CBX8 CC2D1A CCDC110 CCDC122 CCDC13 CCDC134
CCDC138 CCDC144CP CCDC149 CCDC15 CCDC150 CCDC152 CCDC160 CCDC167 CCDC169 CCDC169-SOHLH2 CCDC170 CCDC171 CCDC175 CCDC178 CCDC180 CCDC181 CCDC185 CCDC24 CCDC25 CCDC28A CCDC3 CCDC39 CCDC43 CCDC6 CCDC61
CCDC62 CCDC63 CCDC69 CCDC81 CCDC82 CCDC83 CCDC85B CCDC85C CCDC88C CCKBR CCNA1 CCNE2 CCNF CCNG2 CCNJL CCNL2 CCNQ CCPG1 CCSER1 CCT6A CCT6B CCZ1 CCZ1B CD200 CD24
CD40 CD58 CD72 CD74 CD82 CD8A CD99L2 CD99P1 CDC123 CDC14A CDC23 CDC25A CDC40 CDC42BPB CDCA7 CDCA8 CDH12 CDH18 CDH23 CDHR1 CDK10 CDK5R2 CDK5RAP1 CDK8 CDKL1
CDKL2 CDKL5 CDNF CDO1 CDRT15P3 CDS1 CDYL2 CEBPA CEBPZ CELF5 CENATAC CENPH CENPI CENPK CENPO CENPP CENPQ CENPV CEP126 CEP135 CEP15 CEP152 CEP162 CEP19 CEP192
CEP290 CEP41 CEP43 CEP44 CEP57 CEP68 CEP72 CERKL CERS4 CERS5 CES1 CES1P1 CETN3 CETN4P CFAP144 CFAP161 CFAP20DC CFAP210 CFAP221 CFAP263 CFAP300 CFAP36 CFAP410 CFAP418 CFAP43
CFAP44 CFAP46 CFAP65 CFAP68 CFAP69 CFAP70 CFAP73 CFAP74 CFAP91 CFAP95 CFDP1 CFLAR-AS1 CFTR CGGBP1 CGNL1 CHCHD6 CHCT1 CHD5 CHD8 CHD9 CHDH CHEK2 CHFR CHGA CHGB
CHIC1 CHMP2B CHMP4C CHN1 CHN2 CHP2 CHRD CHRDL1 CHRDL2 CHRNA5 CHRNA7 CHRNB4 CHST10 CHST11 CHST13 CHST15 CHST4 CHST6 CHST8 CHTF8 CHUK CIAPIN1 CIBAR1 CIBAR1-DT CIC
CIDEB CIDECP1 CILP CIMIP2B CIMIP2C CIMIP6 CINP CIT CITED1 CITED4 CKMT2 CLASRP CLCC1 CLDN1 CLDN12 CLDN23 CLDN3 CLEC2L CLGN CLMB CLMN CLN6 CLN8 CLOCK CLPTM1L
CLSTN1 CLTA CLTCL1 CLU CLUHP3 CLVS2 CLXN CLYBL CMC4 CMPK1 CMPK2 CMTM4 CMTM6 CMTR1 CMYA5 CNEP1R1 CNIH1 CNKSR2 CNOT6 CNPPD1 CNPY1 CNR1 CNST CNTFR CNTN4
COG1 COL11A1 COL12A1 COL14A1 COL15A1 COL21A1 COL23A1 COL25A1 COL26A1 COL4A5 COL6A4P1 COL6A5 COMMD1 COMMD10 COMMD2 COMMD8 COMMD9 COPG1 COPG2 COPS2 COPS3 COQ3 COQ9 CORO2A COX19
COXFA4L3 CPA6 CPAP CPD CPE CPNE4 CPNE8 CPSF7 CPVL CPXM1 CPZ CR1 CR1L CR2 CRACDL CRACR2A CREB1 CREBL2 CREG1 CREG2 CRIP3 CRIPT CRISPLD1 CRMP1 CRTAC1
CRYAB CRYBA2 CRYGD CSNK2A2 CSRNP3 CSRP2 CSTB CSTF1 CSTF2 CSTPP1 CTCF CTDSPL CTH CTNNA2 CTNNBIP1 CTNNBL1 CTNND2 CTR9 CTSH CTSO CTSS CTSV CTTN CTTNBP2 CTXN2
CWC15 CWF19L2 CWH43 CX3CL1 CXADR CXCL12 CXCL5 CXCL6 CXCR4 CXorf58 CXXC4 CYB561 CYB561A3 CYB5D2 CYB5R1 CYBC1 CYBRD1 CYFIP2 CYP1A1 CYP24A1 CYP2J2 CYP2S1 CYP2U1 CYP39A1 CYP3A5
CYP4F22 CYP4V2 CYP4X1 CYP7B1 CYRIA CYTH1 CYYR1 CZIB DAAM1 DACH2 DACT3 DBX2 DCAF17 DCDC1 DCHS2 DCLK1 DCLRE1B DCST2 DCTN6 DDIT4L DDO DDX11L2 DDX19B DDX59 DDX60
DDX60L DELE1 DEMA1 DENND10 DENND10P1 DENND11 DENND1B DENND2C DENND4A DENND5A DENND6B DEPDC1B DEPTOR DERA DERL2 DET1 DEUP1 DFFB DGAT2 DGKE DGKG DGKI DHFR2 DHRS3 DHRS4
DHRS4L1 DHRS4L2 DHRS7B DHX30 DHX35 DHX38 DHX40 DHX57 DIP2A DIP2C DIPK1A DIPK1C DIRAS2 DIRAS3 DIRC3 DIS3L2 DLEU1 DLEU7 DLG1 DLL4 DLX1 DLX6 DMAC2L DMC1 DMGDH
DMRTA1 DNAAF11 DNAAF19 DNAAF4-CCPG1 DNAH1 DNAH10 DNAH11 DNAH14 DNAH6 DNAH7 DNAH8 DNAH9 DNAI7 DNAJB9 DNAJC10 DNAJC19 DNAJC22 DNAJC24 DNAJC28 DNAL1 DNAL4 DNALI1 DNER DNM1P46 DNM3
DOC2B DOCK2 DOCK3 DOCK8 DORIP1 DPH3 DPH6 DPT DPY19L2 DPY19L2P4 DPY19L3 DPY19L4 DPYS DPYSL4 DPYSL5 DRAM2 DRC1 DRC11 DRC2 DRD2 DRG2 DROSHA DSCAM DSG2 DSP
DTWD2 DTX2 DTX3L DUOX1 DUOXA1 DUS2 DUSP1 DUSP12 DUSP16 DUSP22 DUSP26 DUSP28 DUSP8 DVL2 DYDC1 DYDC2 DYM DYNLRB2 DYNLT3 DYSF DZANK1 DZIP3 E2F1 E2F3 E2F5
EARS2 EBF2 EBF4 EBI3 ECD ECEL1P2 ECHDC3 ECRG4 ECT2L EDA EDC3 EDEM2 EDEM3 EDRF1 EEF1AKMT2 EEF1B2 EEF1DP3 EEF2KMT EFCAB10 EFCAB13 EFCAB6 EFCAB7 EFHC2 EFHD1 EFS
EFTUD2 EGF EGFEM1P EGFL6 EGFLAM EGLN3 EGR3 EHHADH EIF1AY EIF2B1 EIF4E2 EIF4EBP3 EIF4ENIF1 EIF5A2 EIF5B ELAPOR2 ELAVL2 ELFN2 ELMOD2 ELMOD3 ELOVL7 ELP1 ELP2 ELP3 ELP4
EMB EMBP1 EMC2 EMC7 EMD EMID1 EML1 EML5 EMSY EMX1 EN2 ENO4 ENOX1 ENPP4 ENPP5 ENTPD3 ENTPD8 ENTREP2 ENTREP3 EOGT EOLA1 EPB41 EPB41L4A EPB41L5 EPC2
EPHA1 EPHA3 EPHA5 EPHA6 EPHB2 EPHX2 EPM2A ERBB2 ERC2 ERCC6L2 ERCC6L2-AS1 ERG28 ERH ERICH3 ERICH5 ERICH6 ERICH6B ERLEC1 ERLIN1 ERMAP ERMARD ERMP1 ERN1 ERN2 ERO1B
ERP29 ERP44 ERVMER34-1 ESPN ESR2 ESRP1 ESX1 ESYT3 ETF1 ETFB ETFRF1 ETNK2 ETNPPL EVA1B EXO5 EXOC2 EXOC5 EXOC8 EXOSC3 EXOSC5 EXTL1 EXTL2 EZH1 F10 F11R
F5 F8A1 F8A2 FA2H FAAH FAHD2A FAHD2B FAIM FAM110C FAM114A2 FAM120A2P FAM120AOS FAM120B FAM124A FAM131A FAM131B FAM135A FAM13C FAM149A FAM149B1 FAM151B FAM153CP FAM156A FAM161B FAM168A
FAM174A FAM174B FAM181B FAM184B FAM185A FAM201A FAM216A FAM217B FAM220A FAM221A FAM221B FAM222B FAM228A FAM229B FAM241B FAM27C FAM3A FAM47E-STBD1 FAM50B FAM53A FAM66B FAM66D FAM66E FAM76A FAM81A
FAM86B1 FAM86B2 FAM86C1P FAM86C2P FAM86EP FAM89A FAM90A1 FANCB FANCF FANCI FANK1 FARS2 FASTKD3 FAU FAXC FBF1 FBLL1 FBXL12 FBXL13 FBXL21P FBXO11 FBXO22 FBXO25 FBXO31 FBXO32
FBXO39 FBXO4 FBXO41 FBXO45 FBXO47 FBXO48 FBXO8 FBXW10 FBXW10B FBXW11 FBXW2 FBXW7 FCF1 FCHSD2 FCRLA FCSK FDXACB1 FDXR FERRY3 FGD3 FGF1 FGF19 FGFR1OP2 FGGY FGL2
FHAD1 FHIP1A FHIP1B FHIT FHL2 FHL3 FIGNL1 FILIP1 FIRRM FKBP3 FKTN FLII FLJ16779 FLJ30679 FLJ36777 FLT3 FMC1 FMNL1 FMO4 FMO5 FMOD FN3KRP FNDC4 FOS FOXB2
FOXC1 FOXD2 FOXE1 FOXI3 FOXJ1 FOXL2 FOXO4 FPGT FPGT-TNNI3K FRA10AC1 FREM2 FREM3 FRG1 FRG1BP FRMD3 FRMD4B FRMD5 FRMPD1 FRMPD4 FRRS1 FRRS1L FRY FRZB FSBP FSIP2
FTCDNL1 FTO FUT2 FZD10 FZD5 G0S2 GAB3 GABPA GABPB1 GABRG3 GADD45G GADL1 GAL3ST4 GALK2 GALNT3 GALNT6 GALNTL6 GAN GAPVD1 GAREM1 GAREM2 GARRE1 GART GAS2 GAS7
GASK1A GATB GATD3 GBA2 GBGT1 GBP4 GBX1 GCA GCC1 GCC2 GCH1 GCOM1 GDAP1 GDF10 GDF7 GEMIN6 GFPT2 GFRA2 GFRA3 GGACT GGCX GGT5 GID4 GIN1 GINS1
GIPC2 GJA3 GJB2 GJB6 GJC3 GJD2 GKAP1 GLB1L2 GLDC GLDN GLE1 GLI2 GLIPR2 GLMN GLOD4 GLP1R GLRA2 GLRB GLS2 GLUD2 GMEB1 GMIP GMNC GNA14 GNAL
GNAO1 GNAQ GNAS GNE GNG12 GNG3 GNG7 GNGT2 GNPDA1 GOLGA1 GOLGA7B GOLGB1 GOLM2 GOLT1A GON7 GOT1 GPAM GPAT3 GPATCH11 GPATCH4 GPC1 GPC3 GPN3 GPR107 GPR12
GPR137C GPR150 GPR155 GPR158 GPR161 GPR19 GPR20 GPR27 GPR63 GPR68 GPR75 GPR75-ASB3 GPR83 GPRC5C GPRIN3 GPX1 GRAMD1B GRAMD1C GREB1L GRID1 GRIN3B GRK3 GRK4 GRM2 GRM7
GRTP1 GSC2 GSG1L GSTCD GSTM3 GSTM5 GSTO2 GTF2E1 GTF2H2C GTF2H2C_2 GTF2H3 GTF2IRD2 GTF2IRD2B GTPBP10 GUCD1 GUCY1A2 GUCY1B1 GUSBP1 GUSBP2 GXYLT1 GYG2 H1-2 H2AC17 H2AC21 H2BC17
H2BC18 H2BC5 H2BC8 H2BP1 H3C3 H4C12 H4C3 HABP4 HACD1 HACL1 HAND1 HAR1B HBM HCFC2 HCK HCLS1 HCN3 HDAC6 HDAC9 HDGFL2 HDHD2 HDLBP HEATR5B HECTD2 HECW1
HELB HELLS HELQ HELZ HEMK2 HENMT1 HERC1 HERC2P2 HERC3 HERC5 HERC6 HES2 HES6 HEY1 HEYL HFM1 HHIPL1 HIGD1A HIGD2B HIP1 HIVEP2 HIVEP3 HLF HMCES HMCN1
HMGCLL1 HMGN2 HMGN4 HMMR HMSD HNRNPA1L2 HNRNPA2B1 HOMER3 HOOK1 HOOK3 HOPX HORMAD2 HOXB13 HOXD9 HPCA HPCAL4 HPDL HPS5 HPSE HRH2 HS2ST1 HS3ST1 HS3ST4 HS6ST3 HSD17B2
HSD17B4 HSD52 HSF1 HSP90AA1 HSPA12A HSPA13 HSPA14 HSPA6 HSPA7 HTR1D HTR1E HTR6 HTR7 HTRA3 HTT HTT-AS HYCC2 HYDIN HYKK ICA1L ICAM2 ICAM3 IDH2 IDH3A IFI30
IFI44L IFI6 IFIH1 IFIT1 IFNLR1 IFT27 IFT52 IFT74 IFT88 IFTAP IGFBP6 IGFBPL1 IGSF9 IKBKE IKZF3 IKZF5 IL10RA IL12A IL12RB1 IL17D IL1RAP IL1RAPL1 IL21R IL27RA ILDR1
ILDR2 IMMP1L IMPA1 INAVA INCA1 ING2 ING3 ING4 ING5 INGX INIP INMT INMT-MINDY4 INO80D INPP4B INPP5F INPP5J INSM1 INSM2 INSR INSYN2A INTS10 INTS12 INTS13 INTS4P1
INTS6 INTS8 INTU INVS IPMK IQGAP2 IQSEC3 IRAK1BP1 IRF2 IRF6 IRF8 IRS4 IRX3 IRX4 IRX6 ISCU ISLR ISLR2 ISM1 ISM2 ISOC1 ISY1 ISY1-RAB43 ITFG1 ITGA1
ITGA8 ITGA9 ITGB1BP1 ITGB3 ITGB3BP ITGB4 ITGB8 ITIH5 ITPR2 ITSN1 ITSN2 IWS1 JAK1 JAKMIP1 JAKMIP2 JAM2 JHY JMJD1C JMJD7 JMJD7-PLA2G4B JMJD8 JPH1 JPH3 JRKL KANK1
KANK4 KATNAL2 KAZN KBTBD11 KCNA1 KCNA7 KCNAB2 KCNB2 KCNC3 KCNC4 KCND1 KCNE3 KCNE5 KCNF1 KCNG1 KCNG3 KCNH6 KCNIP4 KCNJ10 KCNJ3 KCNJ5 KCNK10 KCNK12 KCNK13 KCNK15
KCNK5 KCNMB2 KCNMB4 KCNN2 KCNQ3 KCNQ4 KCNQ5 KCNS1 KCNS3 KCNT1 KCNT2 KCTD14 KCTD18 KCTD19 KCTD20 KDELR1 KDM2A KDM4D KDM7A KDR KIAA0319 KIAA0408 KIAA0513 KIAA0586 KIAA0825
KIAA0930 KIAA1143 KIAA1328 KIAA1614 KIAA1958 KICS2 KIF13B KIF14 KIF15 KIF16B KIF18A KIF19 KIF1A KIF21A KIF21B KIF24 KIF26B KIF27 KIF6 KIF9 KIFAP3 KIRREL2 KIZ KL KLB
KLF14 KLHDC1 KLHDC9 KLHL11 KLHL18 KLHL23 KLHL32 KLHL34 KLHL40 KLHL5 KLK13 KMO KNDC1 KPNA5 KRABD1 KRABD4 KRAS KREMEN1 KRIT1 KRT18 KRT19 KRT222 KY L2HGDH L3MBTL1
L3MBTL2 LACC1 LAG3 LAMA2 LAMC3 LAMP3 LAMTOR5 LANCL1 LANCL3 LAP3 LARP1B LARP7 LARS2 LATS1 LCA5 LDAH LDHAL6A LGALS8-AS1 LGALS9 LGALSL LGI2 LGR5 LHCGR LHFPL3 LHFPL5
LHPP LHX9 LIMA1 LIME1 LIMK2 LIMS2 LIN52 LIN9 LINC00115 LINC00240 LINC00324 LINC00339 LINC00466 LINC00467 LINC00471 LINC00473 LINC00518 LINC00574 LINC00612 LINC00652 LINC00685 LINC01546 LINC01558 LINC01816 LINC02249
LINC02716 LINC02817 LINC02897 LINC02913 LINC03042 LINGO3 LIPG LIX1L LLGL2 LLPH LMBR1 LMF1 LMNTD1 LMTK1 LNPEP LOC100129361 LOC100129518 LOC100130451 LOC100130880 LOC100130950 LOC100131347 LOC100132111 LOC100132352 LOC100132891 LOC100134868
LOC100270746 LOC100270804 LOC100287036 LOC100287846 LOC100287944 LOC100288069 LOC100288181 LOC100288842 LOC100288974 LOC100379224 LOC100499484 LOC100505715 LOC100506023 LOC100506178 LOC100506474 LOC100507462 LOC100631378 LOC113230 LOC148413 LOC148709 LOC152225 LOC153684 LOC220729 LOC257396 LOC283194
LOC283683 LOC283856 LOC284648 LOC284798 LOC285626 LOC285847 LOC286189 LOC339529 LOC339803 LOC344967 LOC375196 LOC389033 LOC389765 LOC400548 LOC439994 LOC440461 LOC441242 LOC442497 LOC554206 LOC643201 LOC643387 LOC643733 LOC643923 LOC644145 LOC644172
LOC644554 LOC645513 LOC646762 LOC647323 LOC648987 LOC653486 LOC728024 LOC728084 LOC728323 LOC728392 LOC728613 LOC728739 LOC728752 LOC728819 LOC730101 LOC730102 LONRF1 LPAR3 LPAR4 LRFN2 LRGUK LRIG1 LRMDA LRP12 LRP5
LRR1 LRRC1 LRRC14B LRRC2 LRRC3 LRRC34 LRRC36 LRRC37A3 LRRC37B LRRC41 LRRC42 LRRC61 LRRC75A LRRC8B LRRC8E LRRCC1 LRRIQ1 LRRIQ3 LRRK1 LRRK2 LRRN1 LRRN2 LRRTM3 LRTOMT LSM3
LTA4H LUZP2 LVRN LYAR LYN LYPD6B LYRM2 LYRM4 LYRM9 LYSMD2 LZIC LZTFL1 M1AP M6PR MACF1 MACROD2 MAD2L1 MAFB MAGED1 MAGEL2 MAGI1 MAGI3 MAL MAL2 MAN2A2
MAN2C1 MANBA MANEA MANEAL MANSC1 MAOB MAP1LC3B MAP1LC3C MAP2K6 MAP3K12 MAP3K13 MAP3K15 MAP3K21 MAP3K9 MAP6 MAP7D1 MAP7D2 MAP9 MAPK4 MAPK8IP2 MAPK9 MAPKAPK5-AS1 MARCHF11 MARK1 MARK2P9
MARVELD2 MARVELD3 MASP1 MAST3 MASTL MATK MATN3 MBOAT1 MBOAT2 MBTPS1 MC4R MCF2L2 MCFD2 MCHR2 MCMDC2 MCOLN2 MCOLN3 MCTP1 MDH2 ME3 MED18 MED23 MED6 MEGF10 MEGF6
MEI1 MEIOB MEIOC MEIS3 MEIS3P1 MELTF MESP2 METAP1D METTL15 METTL18 METTL21A METTL24 METTL8 MEX3B MFAP3 MFAP3L MFNG MFSD6 MGAT3 MGAT4A MGAT5B MGC12916 MGC72080 MGMT MIA3
MIB1 MICAL2 MID1 MIDEAS MIER1 MIMS1 MIPEP MIPOL1 MIR1184-1 MIR1184-2 MIR1184-3 MIR1248 MIR1258 MIR1260B MIR141 MIR155 MIR181C MIR21 MIR212 MIR2277 MIR3150A MIR3150B MIR34C MIR3651 MIR3665
MIR3687-1 MIR3926-1 MIR3926-2 MIR3973 MIR3978 MIR4256 MIR4281 MIR4284 MIR4289 MIR4482 MIR4497 MIR4634 MIR4683 MIR4687 MIR4746 MIR4767 MIR4787 MIR4792 MIR4799 MIR4800 MIR484 MIR548AD MIR596 MIR631 MIR648
MIR659 MIR760 MIR877 MIR9-3 MIRLET7I MIS18A MISO1 MITD1 MIX23 MIXL1 MLF1 MLXIPL MMAA MMAB MMD2 MMP24 MMP25 MMP28 MNX1 MOAP1 MOCOS MOCS2 MOCS3 MOGAT1 MORC2
MORC2-AS1 MORN2 MOSPD2 MPC1 MPP1 MPPE1 MPRIP MPST MPZL3 MRAP2 MRE11 MREG MRGPRE MRM1 MROH8 MRPL11 MRPL13 MRPL30 MRPL40 MRPL41 MRPL47 MRPL49 MRPL57 MRPL58 MRPS15
MRPS18A MRPS18C MRPS26 MRPS7 MRPS9 MRRF MRTFA MRTFB MSANTD2 MSRA MSX2P1 MT1DP MT1F MT3 MTARC1 MTBP MTCP1 MTERF1 MTERF3 MTERF4 MTFR1 MTFR2 MTG2 MTHFD2L MTHFS
MTHFSD MTIF2 MTIF3 MTMR12 MTMR7 MTMR8 MTNR1A MTRF1 MTRR MTUS1 MTX2 MTX3 MUSTN1 MVB12B MVK MX1 MX2 MYBL1 MYCBP MYCBP2 MYCL MYCN MYCNOS MYH10 MYL12B
MYLK-AS1 MYO1D MYO5C MYO7A MYOM3 MYRF MYRIP MYZAP MZT1 N4BP2 N4BP2L2 N4BP3 NAA60 NAALAD2 NAB1 NADK NAGPA NALCN NALF1 NANP NAP1L3 NAT10 NAT16 NAT9 NEXMIF
NHSL3 ODAD2 PALS2 PATJ PCOTH PGCKA1 PHAF1 PHF24 PLAAT1 PLAAT5 PLPPR1 PLPPR4 PLPPR5 POU2AF3 PRDM10-DT PRXL2C PWWP3B QNG1 QTGAL RBIS RETREG1 RIGI RTL8B SACK1B SANBR
SAXO6 SGF29 SHISAL2A SIRAL1 SLC33A2 SLC49A4 SLC60A1 SLC67A2 SLC71A1 SLEAR SLF1 SMIM26 SNHG28 SPACA9 SPEN-AS1 SPMIP4 SPRING1 STUM SVBP TAFA4 TAFA5 TEDC1 TENT5C TENT5D TESMIN
TLCD3A TMEM266 TRMO UTP4 VCF2 VMA22 VPS35L VPS50 WASHC2C WASHC3 WASHC5 ZNF22-AS1 ZNG1A

Gene set: H3K4me3_Penis Foreskin Fibroblast Primary Cells
